Set: peptidoglycan catabolic process
Species: Homo sapiens
Database: Harmonizome dataset GO Biological Process Annotations 2015
Description: The chemical reactions and pathways resulting in the breakdown of peptidoglycans, any of a class of glycoconjugates found in bacterial cell walls. (Gene Ontology, GO_0009253)
Link: http://amigo.geneontology.org/amigo/term/GO:0009253
Set type: biological process

Genes (7):
- LYG1 (lysozyme g1)
- LYG2 (lysozyme g2)
- PGLYRP1 (peptidoglycan recognition protein 1)
- PGLYRP2 (peptidoglycan recognition protein 2)
- PGLYRP3 (peptidoglycan recognition protein 3)
- PGLYRP4 (peptidoglycan recognition protein 4)
- SPACA3 (sperm acrosome associated 3)
